# lin-15B (Protein lin-15B)

Organism: Caenorhabditis elegans
Source: ChIP-Atlas target genes
Method: ChIP-seq peaks within 5 kb of the transcription start site, averaged over public experiments; at most 1,000 genes are listed

Genes ranked by mean peak score (999):
eelo-2 ska-3 rps-12 rcan-1 pst-2 F54E7.9 tasp-1 rnf-113 hpl-2 dpy-28 K01G5.10 mig-5 dylt-3 cct-1 T05C12.4 cat-2 stc-1 iff-2 F54C9.14 ell-1 rps-19 hsr-9 T05F1.2 spcs-3 dpf-6
K12H4.6 K12H4.5 K12H4.3 mals-1 rps-20 ekl-4 Y105E8A.14 Y105E8A.13 tald-1 set-21 rpl-7A xrn-2 rpl-37A bop-1 W03H9.1 mcrs-1 atp-1 T26E3.7 ulp-1 prp-19 emb-1 cid-1 T10F2.2 K10D2.5 Y87G2A.18
Y87G2A.1 uaf-1 rab-18 par-2 kbp-4 spe-45 rps-23 dpm-3 Y39B6A.43 tni-4 nbet-1 Y59E9AL.36 ufm-1 tomm-7 tag-307 rpl-35 coq-5 Y39B6A.42 puf-9 dct-11 atat-2 rps-4 deb-1 Y43B11AR.3 cdc-48.1
C06A1.7 C06A1.6 rpl-22 ify-1 C27A2.12 secs-1 prp-38 plrg-1 C29A12.22 mfsd-13.1 imb-1 acl-11 tbcc-1 cox-6B Y71H2AM.6 nduc-2 Y71H2AM.20 pugs-9 W08E12.7 W08E12.6 C05C8.5 top-2 npp-3 tir-1 rps-16
mut-15 hrde-2 fib-1 T01C3.11 hyls-1 hpo-9 C05C8.1 mek-5 C37A2.8 cox-18 cct-8 Y55F3AR.2 swsn-3 set-16 drr-2 acbp-5 T12D8.10 tra-3 dld-1 nspg-9 rpl-28 mrpl-49 R11D1.13 nssp-67 zfyv-19
gpap-1 scpr-1 ttr-39 ttbk-5 ndc-80 col-2 W01B6.8 W01B6.6 pdi-6 gtbp-1 glt-3 ctf-18 K08F4.3 mrpl-37 lin-38 spp-16 sec-61.G F32D8.7 F32D8.5 F32D8.4 F32D8.14 F32D8.13 F32D8.12 Y39G8B.9 timm-17B.1
tctn-1 rpl-18A cyc-2.1 Y17G9B.5 Y17G9B.4 hsp-90 gasr-8 C47E8.4 C47E8.11 glam-3 F58F12.2 F58F12.12 F58F12.1 jtr-1 Y77E11A.8 Y77E11A.7 dnc-6 xbx-9 odr-8 lec-11 irld-7 dnj-11 F38A5.2 rpt-2 picc-1
aps-1 ssp-34 orc-5 grl-21 cyb-1 suds-3 rmh-2 C50H2.13 imp-2 enpl-1 dpy-5 atp-3 clc-9 utp-14 F27C1.3 F27C1.2 F27C1.1 vps-51 mtk-1 lin-35 C32F10.4 zyg-1 sam-4 ddl-1 bli-2
F59E12.9 F59E12.17 F59E12.1 fbxa-55 tag-290 sas-5 piit-1 idpp-16 grl-19 dpy-9 R02D3.8 rcat-1 xpg-1 ucr-11 tre-1 spg-20 dad-1 F57B10.8 fbxa-90 efl-1 ufd-2 pdha-1 T05H10.8 sre-48 Y39G8B.2
Y39G8B.1 glr-6 asg-2 F41B4.3 C53B7.3 lin-36 F44B9.5 F44B9.2 R04F11.5 R04F11.3 R04F11.2 cpsf-1 cng-2 srg-69 sec-6 bmy-1 F09E5.11 gex-3 dsb-1 smg-3 hrpf-2 bli-6 rpl-11.2 AH9.1 krr-1
gei-6 C13F10.7 vha-8 C17H12.2 mrpl-45 Y119D3B.12 nmur-3 asb-2 vha-15 rpl-3 brc-1 acs-19 mak-2 rbg-2 T22C1.9 T22C1.8 T22C1.12 F10E7.9 pwp-1 rae-1 nubp-1 ercc-1 eak-6 F10G8.2 ufl-1
klp-18 cogc-2 C06G3.3 rps-15A polh-1 F53A3.7 mog-4 pdi-3 glb-27 K08F9.3 K08F9.1 prp-8 inpp-5K bath-42 san-1 cuti-1 ZC328.5 ZC328.3 rpl-14 ikb-1 nssp-7 pabp-2 marc-3 vps-72 mjl-1
C17E4.11 F26H11.8 rpl-35A mmaa-1 farl-11 rpl-15 K11H12.8 K11H12.1 taf-6.2 Y37E11AL.3 Y37E11AL.2 rpl-23A.1 glit-1 dnj-14 dhhc-10 spe-42 rhr-2 npp-22 sys-1 eif-3.C T23D8.3 str-171 aipl-1 rpb-3 pas-4
cle-1 C36B1.6 C36B1.14 C36B1.13 kvs-4 fipr-17 exos-1 Y48A6B.3 pash-1 T22A3.6 T22A3.12 nhr-8 mrps-24 mrpl-1 emc-6 F33D4.4 rfc-4 panl-2 eef-1A.1 F31E3.12 cnk-1 inpp-4B dnsn-1 C24H12.4 hat-1
chl-1 M03C11.3 pef-1 ttll-15 ceeh-2 cash-1 mig-23 acs-17 R07E4.5 R07E4.3 ubql-1 kle-2 C29E4.12 C29E4.10 pyk-1 mrpl-54 eef-2 clsp-1 F25H5.10 hsp-3 C45B2.8 C15H9.5 F31E3.2 rps-21 mec-14
F37C12.21 F37C12.14 F37C12.10 nurf-1 rcor-1 micu-1 kdp-1 csn-6 Y67H2A.2 prmt-5 nex-1 atp-2 C34E10.12 C34E10.10 ruvb-2 T22D1.3 T22D1.18 gtnt-47 pot-3 ubr-4 ssb-1 acbp-1 hsp-6 adss-1 C37H5.5
mage-1 F40E3.3 sdz-26 mes-2 acr-20 vps-39 ins-10 nlp-40 K08D10.11 vps-36 eef-1G ctf-4 dbd-16 vig-1 cox-5A ubxn-6 srw-95 srw-94 eif-1.A dpf-5 H06H21.37 H06H21.11 kin-19 C03C10.5 C03C10.2
twk-30 rps-15 F36A2.9 F36A2.7 F36A2.10 pig-1 asm-3 W03G1.2 rpl-6 prps-1 fau-1 rpl-39 grl-10 cyp-32A1 C26F1.3 mrpl-55 hum-8 dpm-1 rnh-1.0 citk-2 F59A6.11 F59A6.10 snfc-5 rnp-4 prdx-3
gpch-1 R07E5.17 R07E5.15 tmed-3 syp-6 mei-2 ipgm-1 bag-1 ahsa-1 C01G10.9 C01G10.7 C01G10.6 C01G10.5 C01G10.4 C01G10.18 C01G10.15 C01G10.10 pgap-1 ima-1 dvc-1 T19B10.5 vps-16 txdc-9 popl-1 mrps-17
fhip-1 C05D11.1 tebp-1 pfs-2 agl-1 mif-3 eat-5 F52A8.1 F13G3.10 vbh-1 mrpl-17 Y54E10A.6 T23G7.2 mxl-1 isy-1 nssp-65 F53B7.4 sph-1 pmk-3 mrpl-47 let-363 isp-1 islo-1 C32E12.4 rba-1
nra-2 lin-53 ate-1 K07A1.10 dpl-1 W07A12.8 T23G7.3 mrpl-28 etr-1 T25D3.3 T10E9.8 T10E9.2 T10E9.1 txl-1 cdt-1 copb-1 Y25C1A.8 dph-6 srh-40 ctsa-4.2 knl-1 F09G8.5 C02F5.3 C02F5.2 C02F5.13
C02F5.10 K08F11.1 isw-1 F37A4.6 F37A4.5 F37A4.4 B0511.11 usp-4 ucr-2.1 nmat-1 slc-25A42 cfim-1 F43G9.8 F43G9.4 F43G9.21 par-6 T26E3.6 T26E3.5 T26E3.4 trap-2 ile-2 dyf-11 T04G9.7 T04G9.4 rps-28
Y41D4B.4 selt-1.1 mig-2 cps-6 paic-1 ntl-2.1 B0286.1 pacs-1 attf-2 F09G2.8 F09G2.2 F09G2.1 mrpl-15 F38A1.8 F38A1.15 tcer-1 ZK1127.5 ZK1127.4 ZK1127.3 ZK1127.13 ZK1127.12 rif-1.1 F11E6.6 F11E6.10 cysl-4
clec-206 F59A7.7 tba-1 hrdl-1 drsh-1 cox-5B rft-2 gnrr-5 hrpa-1 cox-11 JC8.7 JC8.4 F42A6.6 F42A6.2 zen-4 trm-1 ints-2 cest-2.3 ZK1055.2 ril-1 hda-1 R02D5.8 ven-1 C53A5.17 C53A5.16
cmtr-2 C13B9.2 Y32H12A.8 W03A5.2 W03A5.1 sgo-1 rsp-6 ntp-1 imp-3 C33H5.13 hcp-1 pdr-1 mdt-29 cyk-4 rml-1 irld-2 F02C12.3 F02C12.2 math-15 fbxb-98 C16C4.18 C16C4.17 cox-4 thk-1 rad-51
ebax-1 pqn-59 vha-1 usp-46 sqv-3 fbxa-136 spn-4 spe-39 ZC404.2 ZC404.15 phb-2 lelo-1 T24H7.2 athp-1 C44B9.3 rom-5 vps-22 nca-2 C27F2.9 C27F2.4 tag-281 tag-280 sre-38 sre-32 F15A4.2
smc-5 pho-12 rfl-1 col-8 mdt-31 wrt-10 nfi-1 ZK1290.13 rbd-1 T23F6.3 T23F6.2 idpp-7 pqn-21 srd-20 seip-1 jamp-1 R119.3 atm-1 F56C11.5 F56C11.3 nduf-2.2 dlc-1 algn-1 pole-3 T26A5.2
tag-164 kel-3 cdk-5 ant-1.1 abcf-2 T27E9.2 mcm-2 glb-29 pinn-1 pigw-1 eif-3.H C41D11.3 lin-23 ctsa-4.1 clec-88 ani-2 vha-2 R10E11.6 Y55D5A.2 Y17G7B.18 H05C05.2 hmp-2 K05C4.8 K05C4.7 K05C4.4
timm-23 pals-1 prel-3 tex-2 ints-4 W09C5.12 cye-1 acdh-5 rpl-19 C09D4.9 C09D4.6 C09D4.4 C09D4.3 pdcd-2 cku-80 R07E5.7 R07E5.19 R07E5.11 wee-1.3 Y53C12A.6 Y53C12A.11 let-504 srrt-1 T14B4.1 spo-11
ift-74 gyf-1 set-14 npp-19 rfc-3 prcc-1 dli-1 col-132 C39E9.12 zipt-9 srx-96 T01D3.6 snpc-4 cutl-7 F32H2.11 rpl-42 rpl-36A nuo-1 nbs-1 C09H10.5 C09H10.4 ego-2 Y53H1C.3 vps-60 smk-1
fip-4 F41E6.8 F41E6.5 F41E6.15 M57.2 M57.1 ppw-2 let-630 hcp-6 pola-1 fbxa-128 Y47D3A.1 smu-2 Y49F6B.8 F10E7.2 F10E7.1 srr-9 srr-10 rpl-5 col-38 clic-1 bcs-1 T05B11.7 F54C9.7 F54C9.3
ima-3 F32E10.9 F32E10.8 tag-115 rpl-12 lin-54 rps-3 sna-3 C23G10.2 C23G10.1 grd-6 Y116A8A.6 Y116A8A.2 Y116A8A.150 vti-1 mrps-7 Y57G11C.5 degl-1 Y57G11C.43 Y57G11C.3 tag-234 F55C12.19 lin-15B ZK662.5 trul-1
mrpl-41 misc-1 djr-1.1 B0432.9 B0432.10 kbp-3 C45G9.12 dbd-5 lin-7 Y54G11A.9 Y54G11A.17 elof-1 tbc-14 rpn-9 fndc-1 cox-15 cchl-1 T06D8.9 ttc-36 mtcu-2 fbxb-87 com-1 smu-1 sop-3 trpp-3
mrps-23 clu-1 prp-40 sdz-8 pafo-1 C55A6.7 C55A6.4 C55A6.11 F16B12.6 F16B12.4 pbs-7 mrps-15 asg-1 K07A12.5 F39H11.1 sucl-2 mop-25.2 glt-5 Y53C12A.3 Y53C12A.10 tag-344 mrps-30 fbxa-125 eif-3.E cdc-26
B0511.17 madf-8 gsr-1 rps-9 lsm-1 W10C6.2 F40F8.3 F40F8.12 F40F8.1 ppfr-2 acr-11 D2092.10 nrd-1 eaf-1 D1007.8 C44E4.5 usp-39 phf-10 nhr-15 nep-18 rhgf-3 klp-13 ufd-3 flad-1 C05C10.7
C05C10.5 C05C10.3 utp-20 abcx-1 abch-1 cdc-6 acin-1 C43E11.9 Y48C3A.20 fan-1 ins-15 exos-8 F41G3.6 F41G3.5 B0261.6 vep-1 Y71F9B.13 Y71F9B.1 F53E10.6 F53E10.5 emb-30 F54C8.6 pir-2 F54C8.1 hrpu-2
C54E4.1 hrde-1 C16C10.4 ppm-1.G dagl-2 alh-11 T17H7.7 syf-2 rnp-7 nuo-4 acs-4 K04G7.1 nol-10 cec-5 cec-4 F32E10.5 wapl-1 htz-1 fbxb-75 chat-1 R08C7.12 tomm-20 snb-2 F23H12.3 rpc-2
nmad-1 hach-1 F09F7.6 tin-9.2 exos-4.1 R10E4.3 dhs-21 lin-1 M70.5 F25H2.7 smg-8 K04B12.2 C41D11.9 acd-3 C27C12.4 C27C12.1 kap-1 gsp-2 F56C9.10 ubc-9 psr-1 F29B9.8 F29B9.7 F29B9.5 srh-136
comt-2 F36D3.14 F36D3.1 wrt-5 pcn-1 tag-342 B0464.6 srgp-1 sec-24.1 pold-2 F12F6.1 col-71 Y49F6B.9 Y49F6B.2 elc-1 Y82E9BR.3 lelo-2 Y82E9BR.14 ndk-1 cert-1 npp-12 T23H2.3 mrps-18.C T14B4.9 T14B4.3
rab-7 mex-1 W03C9.5 Y47G6A.18 pdhk-2 rab-19 mdt-9 lsm-3 emc-3 Y62E10A.23 Y62E10A.20 Y62E10A.13 ZK353.9 cmtr-1 atp-4 alh-4 T05H4.11 snr-4 rpt-1 mif-2 rpb-12 flp-1 daf-10 aly-2
